# Myeloid cells, Brain

Organism: Homo sapiens
Source: singleCellBase
Tissue: Brain

Markers, PMID 31554641 (2):
- C1QA (complement C1q A chain)
- HLA-DRA (major histocompatibility complex, class II, DR alpha)

Markers, PMID 31873309 (2):
- CD3
- NT5E (5'-nucleotidase ecto)

Markers, PMID 31873309 (2):
NT5E, CD68

Markers, PMID 33082953 (12):
- AIF1 (allograft inflammatory factor 1)
- CD14 (CD14 molecule)
- CD83 (CD83 molecule)
- CD86 (CD86 molecule)
- CSF1R (colony stimulating factor 1 receptor)
- FCER1G (Fc epsilon receptor Ig)
- GPR34 (G protein-coupled receptor 34)
- ITGAX (integrin subunit alpha X)
- LAPTM5 (lysosomal protein transmembrane 5)
- RGS10 (regulator of G protein signaling 10)
- SIRPA (signal regulatory protein alpha)
- TREM2 (triggering receptor expressed on myeloid cells 2)

Subtypes: CD3+ T cell; CD3- CD68+ myeloid cell; Glioma-associated microglia/macrophages
Papers: The phenotypes of proliferating glioblastoma cells reside on a single axis of variation | Immune profiling of Human tumors identifies CD73 as a combinatorial target in glioblastoma | Endothelial, pericyte and tumor cell expression in glioblastoma identifies fibroblast activation protein (FAP) as an excellent target for immunotherapy
